# E(z) (Enhancer of zeste) (part 1 of 2)

Organism: Drosophila melanogaster
Source: GTRD 18.06
Method: at least one ChIP-seq meta-cluster of the factor in the promoter, -1000 to +100 bp from the transcription start site

Bound genes (3307):
Cka, Nadk1a, Tspo, CG43078, CG12290, kairos, larp, SNRPG, lncRNA:CR44016, CG17327, babos, Rm62, CG31516, snoRNA:Me28S-A2113, CG5535, PDCD-5, Pdk1, bin3, Sap130, CG34228, Ip6k, Pfas, Alg3, Rh5, Dhit,
inc, if, sel, CG7694, heix, CG3226, Shmt, kek1, CG31729, Mef2, lncRNA:CR43857, eg, corto, Mgat2, dally, Vha68-2, CG12880, hh, CG12541, tRNA:Ala-AGC-2-6, Sema5c, Tnpo, sowah, drn, S6KL,
Cad96Ca, Pka-C3, cv, DIP-theta, Adar, CG8003, slow, neur, kraken, CG3702, Coq4, Pi3K21B, Gmppa, emc, YME1L, CG15172, Got2, Sp7, Naa40, lncRNA:Hsromega, CG3764, Tsen34, hbn, Sdb, Tailor,
tRNA:Thr-AGT-1-4, trbl, CG31223, Arts, CG7149, CG44838, Hr78, del, RpS26, CG8230, lncRNA:CR45618, His4r, Ltn1, tRNA:Thr-TGT-2-2, lncRNA:CR44717, Socs16D, CG46339, CG8814, CG8132, l(1)G0320, Hml, asRNA:CR45738, CG12926, crb, CG15414,
abd-A, tRNA:Ala-AGC-2-8, CG6928, aralar1, Lk6, asRNA:CR44114, Chchd3, p24-1, lmgB, svp, Or85a, lncRNA:CR46085, Mondo, E(bx), lncRNA:CR45354, Prx2, Kul, twit, lncRNA:CR44760, CG4119, tty, mir-276a, lncRNA:CR32773, tRNA:Pro-CGG-2-3, CG11601,
ftz-f1, Acbp1, CG1965, otk, snoRNA:Or-aca3, EMC7, sli, lncRNA:CR46009, CycE, mir-282, lncRNA:CR44032, Efr, krz, CG30099, RpL22, Sgt, lncRNA:CR44805, ems, lncRNA:CR45054, fs(2)ltoPP43, CG43341, CG7991, krimp, CG44774, wrapper,
CG5828, MED31, snoRNA:Me28S-A774a, hth, pre-mod(mdg4)-H, jigr1, CG10631, Ntf-2, Mocs2A, pre-mod(mdg4)-Z, Dhpr, Poxm, lncRNA:CR45566, Doc1, CG46321, sns, CG13024, RpS27, RpS6, wit, CG42232, Delta, fd102C, CG9344, CG42516,
Best1, Eip78C, CG9154, brat, asRNA:CR45868, Sox21b, CG6659, AMPdeam, Synd, TAF1B, Patronin, sob, Cyp6a17, Antp, RpS7, Ptp4E, lncRNA:CR45251, Psc, Grasp65, Taf8, dlg1, Gyf, CG16799, CG18766, lncRNA:CR44078,
Optix, lola, CG6231, B4, senju, tRNA:Arg-ACG-1-1, mgl, Fmo-2, bou, Itpr, Vps39, Sfxn1-3, Irc, CG13001, SPoCk, Gagr, tRNA:Pro-TGG-1-5, CG7744, Ubc6, RpS8, CG3902, Gart, Mob4, vari, ago,
Tsp26A, E2f1, CG8908, homer, ro, tRNA:Trp-CCA-2-6, CG15093, CG9691, lncRNA:CR43644, asRNA:CR45281, tRNA:Asn-GTT-1-8, lncRNA:CR44999, mfr, Arms, HGTX, CG33095, rst, CG17328, sta, Pp1alpha-96A, mRpL32, dmrt93B, Rab32, tRNA:Lys-CTT-2-1Psi, Hex-A,
CG9114, CG2059, CG15142, mtd, CG10433, D19A, lncRNA:CR44655, CG14762, RpL3, syd, mor, bur, Chsy, Sdc, ome, Pura, mir-279, nudC, bbx, FBgn0001981, lncRNA:marge, Nak, lncRNA:CR46204, lncRNA:CR43496, St3,
Gbs-70E, Dyrk2, RpL18A, asRNA:CR45028, CG7745, CG30345, mir-9377, tRNA:Leu-CAA-2-1, Cyt-b5, dbr, CG5290, CG40485, CG15404, Trim9, Ythdf, Sec63, CCT4, UQCR-Q, CG3625, lncRNA:CR45148, Tango14, wrd, lncRNA:CR42549, Sox15, CG8765,
eIF4G2, RpL10, loaf, fs(1)N, Uhg4, CG8613, tsh, sano, p38b, CG10038, mir-986, Akap200, CG32137, Adgf-A2, pyd, CG8004, snoRNA:Psi18S-176, Fs(2)Ket, Npc2a, Rab40, klar, CG13197, Tsp42El, solo, disco,
Alg13, SLO2, asRNA:CR44019, Tnks, CG14223, nAChRalpha3, RpL35A, alpha-Est1, stops, lncRNA:CR45568, HisT, pros, Sulf1, tRNA:Ala-TGC-1-1, dap, CG14408, cno, GLS, lbm, Kal1, CG33932, tyn, superdeath, tRNA:Ala-CGC-1-3, Duox,
g, exu, boca, KP78a, grn, stx, sesB, CG7656, CG7130, Serinc, Hsp27, UbcE2H, step, Mal-A5, RpL36A, lncRNA:CR44281, Gbs-76A, blw, CR44003, RpL32, Phae1, CG6961, hid, asRNA:CR45715, Tfb1,
pnut, gudu, smash, RpS5a, CG45263, CG30466, FBgn0086080, mthl10, Pfrx, inv, Snap24, CG8001, nrv3, Tb, alpha-Est8, Hr51, Targ1, GrlHz, ex, SLIRP1, CG7168, Gapdh2, Hesr, CG11436, CG46310,
ubl, E23, Pgd, asRNA:CR45142, Rad51D, muc, Gbp1, MTF-1, gsb, Kr-h1, CG6330, Idgf6, FoxL1, pre-mod(mdg4)-T, lncRNA:CR44938, CG13300, lncRNA:CR44206, Sox102F, shep, lncRNA:CR44498, Pex19, kdn, CG12818, CG15046, CG31523,
lncRNA:CR44056, Atet, CG1074, OdsH, lncRNA:CR31044, Fkbp12, tna, CG13970, CG4168, Boot, Imp, CG15083, CG7920, CG11099, IntS6, Faa, CG33090, EMC4, twr, tRNA:Gln-TTG-2-1, sv, arr, PGRP-LE, sp3, CG1648,
CG8173, scat, CG9815, CG15784, ckn, smp-30, a, FBgn0004364, Vrp1, bnb, Idgf3, CG43163, Nup44A, Mob2, SP1173, mts, Kr, Sfxn2, nes, Lmx1a, stl, stg, Sk1, Ntan1, ara,
dock, CG11791, CG12065, plx, Faf2, loh, ReepA, CG3735, siz, PGRP-LF, hang, tRNA:Ile-TAT-1-1, Unc-115a, kon, Miga, Roc2, Fas2, CG30377, mir-314, RpS15, Shrm, Drep1, Tsp42Eg, lncRNA:CR44985, lok,
sm, Zip99C, mab-21, NaCP60E, Tmtc1, ATP8A, Cpsf160, CG6481, Cad87A, CR33222, CG10431, CG6051, pk, lncRNA:CR44594, lncRNA:CR43907, CG2004, Pdha, Nup205, asRNA:CR46263, awd, CG6891, CG32512, magu, vir-1, santa-maria,
Axs, Pka-R1, tRNA:Leu-CAA-2-2, Polr2F, FBgn0036125, COX6B, CG31287, grnd, asRNA:CR44990, CG8531, nop5, brwl, Nup154, CG5001, CycB, lncRNA:CR45531, Gdi, tRNA:Pro-AGG-1-4, Gr5a, CG42663, Rok, CG14971, sick, Pitslre, Hyls1,
CG6693, Snx3, Arf6, Cirl, CG32264, RpS15Aa, tRNA:Tyr-GTA-1-3, lncRNA:CR43144, IP3K1, CG4615, Baldspot, mib1, CG4199, AsnS, lncRNA:CR44209, lawc, snoRNA:SC35-a, kuz, CG30289, sea, tup, Rbp6, Tsp42Ed, CG6310, Asx,
CG6044, snoRNA:Or-CD11b, rhi, p130CAS, RnpS1, CG31075, CG14339, Nnk, Cortactin, CG11034, mRpS31, Ripalpha, CG5346, lncRNA:CR45662, EndoA, Hsp68, Nap1, tRNA:Leu-TAG-1-1, CG42496, svr, Vsx1, CR43158, CG1103, CG1354, heph,
ed, cdi, elfless, CG5835, pippin, BicD, esn, CG4820, CG15922, Rassf, CG1835, FBgn0259979, Cftr, His4:CG31611, Mtp, CG4565, CCHa2, Argp, Sara, Zip89B, Pif1B, CG44194, SCaMC, sgg, CIAPIN1,
CG15514, CG1105, snoRNA:Me28S-A774b, lncRNA:CR43650, CG12708, MFS10, CG8635, CG1812, CG13912, CG11076, mRpL30, PsGEF, eIF1, CG43658, RpS17, CG11596, CHKov1, Nrg, lncRNA:CR13130, eas, elB, gig, CG1764, CheB42c, CG17841,
CG32182, GstT4, CG3505, eIF3a, milt, CG12560, Tlk, sd, Taldo, Kah, Debcl, gol, CG31140, roq, Ctl2, Z600, sca, CG44227, CG7215, lncRNA:CR34044, CG30389, RyR, spz, Gfat2, CG9646,
bocks, pnt, Tsp42Ee, Hsp23, lncRNA:CR45165, Cyt-c-d, lncRNA:CR44904, CG1907, east, ci, Sema1a, Inx3, Mmp1, CG4970, Dgp-1, Slu7, l(2)k01209, br, CG6254, lncRNA:CR44531, Ube4B, CG6785, CG46313, Syt14, CG12929,
Aplip1, CG7029, CG4293, Nup214, Bruce, tRNA:Leu-CAG-1-1, Klp98A, mtsh, Ugt36D1, wcy, srl, asRNA:CR44982, oys, asRNA:CR45714, Myc, anox, net, CG42239, stumps, CG8281, sktl, lncRNA:yar, CkIIalpha-i1, Gnpat, Rim2,
RpS23, Tm1, CG3847, Sms, Csk, mRpL33, CG10565, gkt, Fs, FBgn0037636, CG10859, tRNA:Ser-AGA-2-4, TrxT, Gclm, chk, Mlc2, stwl, Tl, Mvb12, CG6685, Rho1, olf186-M, Desat1, nub, LManI,
Cp110, CG11426, CheB93b, CG9240, AnxB11, eIF4H1, lectin-46Cb, CG5254, Con, CG32795, Rab1, ush, CG3588, Alp9, CG3961, GstD1, beat-Ia, bowl, bwa, mir-4974, ND-MWFE, Rsbp15, Snp, tRNA:Glu-TTC-1-6, CG6040,
Btnd, kuk, CG4914, CR43240, tRNA:Trp-CCA-2-1, lbe, Pxt, CG5043, Trf2, lncRNA:CR43126, Alp4, pkaap, klu, px, pre-mod(mdg4)-I, CG15098, Tet, schlank, Eip93F, en, fj, lncRNA:CR43900, dup, lncRNA:CR44339, betaTub56D,
CG1578, CG9876, PNPase, FBgn0014002, oaf, CYLD, Glyp, CG13996, mRpS21, stan, CG14411, SkpB, mir-4985, CG42497, RpLP0-like, CG4666, rho, Asph, ras, Idgf4, asRNA:CR44892, CG31759, lncRNA:CR45552, CG11537, asRNA:CR46093,
CG32100, Chd64, CDase, sbb, slp1, RpL19, pll, CG8089, CG43155, Tis11, snoRNA:Psi28S-2444, RpL29, Atg1, snRNA:LU, wdb, Mes2, Pabp2, raw, lncRNA:CR44218, CG18528, bero, Gem3, dpr2, kmr, lncRNA:CR43753,
Pop4, gpp, Rbp9, Top2, RpL13A, Hil, CG6610, CG44000, ine, Dic1, lncRNA:CR44762, Plod, CG7582, wake, CG13955, asRNA:CR46005, Orct2, lncRNA:CR44852, LManII, Fer1, tun, asRNA:CR43425, porin, Eglp4, Tret1-1,
loco, CG2641, Sox100B, CG34015, Spn27A, ND-13A, lncRNA:CR44444, Cdc14, Hsp60A, Fer2, CG11658, Scsalpha1, snoRNA:Or-aca5, mask, mdu, Syb, CG5757, Mlc-c, CG15822, CG9399, mRpL34, ctrip, CG3009, kibra, Clbn,
lncRNA:CR45805, CG45060, CG2017, CG32982, CG8414, Nadk1b, lncRNA:CR44068, lbk, eIF2Bgamma, sei, mir-966, tRNA:Val-TAC-1-1, mir-3645, spict, cindr, Ugt50B3, CG9920, tei, Tim10, CG3719, CG17746, CG7386, CG3726, CG43886, CAH2,
fend, CG18135, sut1, CG10916, CG30460, Hers, cana, snoRNA:Psi18S-1377a, CG13982, lectin-28C, lncRNA:CR43174, fs(1)M3, snoRNA:CG31191-a, CG8312, ct, lncRNA:CR44763, fz2, Men-b, gsb-n, mRpL1, cad, Vml, CBP, BicC, wgn,
snoRNA:Me18S-A1061, hiw, tRNA:Leu-CAG-1-5, Df31, eIF2Bepsilon, lncRNA:CR45393, jing, salm, CG17734, nst, Ser, CG1677, kirre, GstT3, SREBP, Slh, l(3)L1231, Rap2l, boi, Sec61beta, CG42258, Acsl, N, chas, ND-23,
Mps1, CG17721, VhaM9.7-b, Fatp3, Bsg, CG3407, Drat, snRNP-U1-C, tRNA:Pro-AGG-1-1, Sem1, CG5098, asRNA:CR44293, ITP, Zmynd8, GstO1, Six4, mirr, pes, NLaz, BCAS2, CG34150, CG31650, Eb1, CG9016, opa,
Nagk, CG3036, mod, sug, Sesn, Hnf4, tRNA:Val-AAC-2-2, LeuRS-m, Cad74A, lncRNA:CR33963, CG1146, EcR, CG33463, dve, Rac2, FBgn0086060, Tdg, CG4496, CG9945, Prp16, snoRNA:Me18S-A425, lncRNA:CR43651, FBgn0038421, htl, Ae2,
CG12213, tara, lncRNA:CR45610, snoRNA:Me28S-G980, phtf, E(spl)mdelta-HLH, CG46306, Neb-cGP, CG7460, CG13117, cnn, CG30156, CG17816, CG14207, soti, FBgn0035707, sqh, CG15211, lncRNA:CR44556, CG10962, Sgf29, Alp10, dmt, RhoGAP71E, fbp,
JMJD7, lncRNA:CR44775, crol, Hsp70Ba, Ddr, CG32486, lncRNA:CR44966, Clic, tRNA:Thr-AGT-1-2, Mvl, CycH, l(1)G0289, CG34376, Cht2, Wdr37, CG34325, Arl2, plu, Ssadh, eff, lncRNA:CR43498, alpha-Man-IIb, polo, Cam, chrb,
CG40191, nrv1, H2.0, sll, CG3097, CG4042, lncRNA:bxd, CG2082, TP53INP, CG6966, PAN3, CG1371, CG14965, Rtnl1, out, Ppa, Mocs2B, rost, dpr18, odd, Flad1, tRNA:Ile-AAT-1-3, dpr17, drl, CG43102,
CG9003, 14-3-3zeta, pre-mod(mdg4)-L, CG11883, snoRNA:Me18S-C1096, CG18418, lncRNA:CR44713, Ahcy, CG32647, par-1, rdgBbeta, RpLP0, CG12862, snoRNA:Or-CD8, SMC1, RpS21, CG42238, Prp3, Cbs, ken, CG17124, mir-9384, Ptp61F, zfh1, Trxr1,
CG5707, CG30440, G6P, sdt, CG15673, CG8673, Apc, DIP-epsilon, snoRNA:Me18S-C1968, kcc, cue, FBgn0261353, Appl, scf, Trl, Hand, Cpr11B, Grip, Galphao, Cipc, CG14947, eIF4A, CG12112, Cpr, Oxp,
Gug, CG9743, CG31510, CG31960, prd, mir-4955, noc, FBgn0267912, ova, mRpL53, lilli, Chrac-16, Spt6, tRNA:Glu-CTC-5-1Psi, CG18011, CG18809, CG15611, CG4942, CG9775, tRNA:Ile-AAT-1-5, FBgn0285962, tRNA:Ala-CGC-1-2, CG9304, sev, rumi,
Mctp, lncRNA:CR45755, Noc2, Hel89B, CG13004, CG2003, CG34126, CG9921, FBgn0284250, Hr39, Pino, Idh, Sfp26Ad, Ip259, TfAP-2, asRNA:CR44095, TMEM216, tRNA:Met-CAT-1-2, ptc, AnxB9, CG5966, Nup37, Tmhs, asRNA:CR43898, lncRNA:CR45327,
barr, Ald1, tRNA:Ala-AGC-2-1, asRNA:CR42254, snoRNA:U3:54Ab, snoRNA:Me28S-A1322, Sf3a1, Dad, mib2, ATPsynD, plum, CG17029, Nf-YB, Dsp1, Pka-C1, CG43293, COX7C, Moe, hppy, Rab30, drd, Jheh2, Ten-m, CG7370, CG6878,
CG31145, alt, His3:CG31613, CG7523, Pih1D1, CG4678, SpdS, FBgn0038341, CG11714, tinc, pinta, LUBEL, Lasp, CG7655, norpA, jagn, LRP1, CanB2, sn, Sp1, Jon65Ai, CG14764, bi, snoRNA:Psi28S-2179, Synj,
CG10581, Klp67A, l(1)G0469, CG17233, Bicra, Hmgcr, CG34347, tim, Prestin, Tep4, Mcm2, Spt-I, stai, Tsp86D, shd, Wsck, CG4230, Mp, tRNA:Asn-GTT-1-7, Surf6, CG6951, toc, jvl, RpL7-like, Zasp52,
CG10864, CG8468, tant, asRNA:bsAS, eIF3k, CG5498, cnc, snoRNA:Or-CD11c, CG32263, betaCOP, pst, CG5885, sky, HDAC1, Or88a, Mvk, bves, SecS, CG40228, CG9416, DUBAI, jim, Pgant2, CG11030, CG7900,
CG2310, Pax, RpS9, CG3376, Tbc1d8-9, CG1544, CG32473, bun, Rab4, CG31808, Gycbeta100B, Nup58, lncRNA:CR44895, Ssl1, Srrm1, htt, CG5674, hec, Sobp, nej, grk, Mrm2, Rab2, tapas, Smr,
kni, eEF1alpha1, lncRNA:CR43958, trn, PCB, osp, CG9436, mrj, lncRNA:CR45630, retm, CLIP-190, Wnt5, tRNA:Leu-CAG-1-4, CG14505, dati, MYPT-75D, PXo, NELF-B, CG10602, Smyd4-3, CG7879, CG12402, l(1)G0196, RhoGAP93B, Kr-h2,
Obp99b, tkv, FBgn0260441, CG34310, Tgi, CG30022, tRNA:Ser-GCT-2-4, FBgn0037645, CG3823, CG30394, Zw, Ldh, Ptp99A, FucTB, mir-4949, CG5611, lncRNA:CR44714, robo1, Ugt302C1, lncRNA:CR44092, simj, kn, so, Ufc1, CG14321,
IFT52, CG34164, CG42747, lncRNA:CR46258, gukh, sncRNA:157, CG45087, CG11899, CG11007, ebd2, vvl, Lim1, CG7737, Ac78C, snoRNA:Me28S-G3081a, dpr1, CG7884, beat-IIIc, CG13690, CG8478, CG5758, Mks1, Fic, CG30015, atos,
Lar, asRNA:CR43933, FBgn0030170, bib, GC1, CG12384, Lmpt, bip1, eEF1gamma, CG16972, e(r), CG31869, mthl1, pico, CG13124, snoRNA:Psi28S-2648, CG45085, CG5715, RpS27A, Ptp10D, CG5946, CG8677, FBgn0050456, Tdrd3, botv,
CG34355, CycB3, Hmgs, CG32436, cv-c, Ndae1, eya, CG33995, snoRNA:Me18S-C419, snoRNA:Psi18S-525a, snoRNA:Me28S-U1848, tRNA:Gly-GCC-1-12, CG34299, GstD3, Swip-1, AdipoR, AstC, CG1628, CG5953, asRNA:CR45305, CG31743, Ire1, foxo, CG9338, Idh3b,
Nop17l, CG6106, CG31522, Pur-alpha, CG13625, ena, Dll, REG, CG10222, Hacd1, Vha55, elm, RpS20, CG1902, Tmep, sbm, yellow-b, CG31793, CG5646, tweek, spdo, CG15747, Mcm10, EMC5, asRNA:CR45134,
apt, Der-1, Pde8, MEP-1, CG11044, FBgn0033075, Rpp20, Pdp1, CG6465, Wdr62, CG1208, Fit1, asRNA:CR43478, CG2201, Sec71, dom, CG15742, FBgn0050497, Arfip, Nt5a, Pepck1, Tig, Idgf2, fbl, Vha14-1,
baz, lncRNA:CR46336, Pglym78, Diap2, tRNA:Gly-TCC-1-2, HisRS, CG2611, CG7518, CG14696, CG13501, CG2225, bon, Tusp, CG45092, CG5191, Uhg1, HLH4C, Psi, SKIP, Pep, lncRNA:CR45670, lap, CG9205, RhoGAP18B, CG10863,
Atxn7, stv, mir-4946, Ac13E, fu, Cyt-c-p, dnc, CG34353, Tsp42Ej, Scsalpha2, Rilpl, fru, CG6329, lncRNA:CR44334, tRNA:Gly-GCC-1-4, CG31848, tRNA:Phe-GAA-1-8, nmo, alphaSnap, Gp150, Dyb, Nin, Ccdc85, erm, Orp8,
lolal, CG17141, GstS1, mud, NetA, MED27, CG43759, chb, sNPF, shrb, Ref2, CG3061, CG9667, pre-mod(mdg4)-K, CG8547, lncRNA:CR45375, Syx13, moody, qless, spg, miple2, fabp, CG7720, CG3434, Trm1,
CG14710, hzg, CG9547, mthl5, RpL37-1, CG10949, smg, Su(Tpl), CG12895, Sirup, C15, Stat92E, RpL9, CG32700, bcn92, lncRNA:CR45245, tral, grh, Fili, SNF4Agamma, Adgf-A, CG9626, wb, Dscam1, tRNA:Lys-TTT-2-1,
app, AcCoAS, org-1, PIG-B, tRNA:Arg-ACG-1-3, Pdk, Hsp83, snRNA:U2:34ABb, Fatp1, CG31955, puc, Hydr2, Mad, RpS3, asRNA:CR43467, CG6959, RpL37A, dhd, lncRNA:CR46229, SelR, MESR3, snoRNA:Psi28S-2626, yki, Gk2, Fkbp14,
Gapdh1, nuf, CG43116, CG31211, tRNA:Lys-CTT-1-5, lncRNA:CR44149, r-l, tRNA:Gly-GCC-1-13, egl, CG9932, Liprin-alpha, CG44094, RpL4, E(spl)mbeta-HLH, cu, CG34370, snoRNA:Psi28S-2562, AMPKalpha, CG7966, Ac76E, CG43954, CG32679, Pak, mir-2501, Phs
